# MP:0001147 small testis

Organism: Mus musculus
Source: Enrichr library MGI Mammalian Phenotype 2017
Set type: genes associated with a phenotype

Genes (247):
Acox1, Acvr1b, Acvr2a, Adra1b, Aff4, Agps, Alk, Alkbh1, Ar, Arid5b, Arx, Aspm, Atm, Atn1, Bcl2l1, Bcl2l2, Bco2, Bglap, Blk, Bmp4, Bmp8b, Boll, Brca1, Brca2, Brip1,
Bub1, C11ORF80, Cbx3, CCDC169-SOHLH2, Ccnb1ip1, Ccne2, Cdk2, Cdk4, Cdkn1a, Cdkn2c, Cenpb, Cep63, Cga, Clcn2, Cldn11, Clpp, Cnot7, Crem, Csf3r, Ctcfl, Cyp11a1, Cyp26b1, D1Pas1, DAZ2, Dazap1,
Dhh, Dmc1, Dmrt1, Dmrtb1, Dmrtc2, Dnaja1, Dnd1, Dnmt3l, Drd2, Egr4, Ehd4, Eif4g3, Endog, Epb41l2, Etv5, Ewsr1, Exo1, Faap20, Fads1, Fanca, Fancd2, Fancg, Fancl, Fancm, Fhl5,
Fkbp6, Foxc1, Foxp3, Fshb, Fshr, Fus, Fxr1, Gabrr2, Gba2, Gja1, Gnrh1, Gnrhr, Gpld1, Gprc6a, Gpx1, Gtf2i, Gtsf1, H2ax, Hdac2, Hhat, Hmga1, Hmga2, Hmox1, Hormad1, Hormad2,
Hoxa10, Hoxa11, Hsd17b4, Hsf2, Hsf2bp, Hsp90aa1, Htr1b, Ing2, Insl3, Insl6, Jam3, Katnb1, Kdm3a, Kiss1r, Kit, Lhb, Lhcgr, Lhx3, Lmna, Lmtk2, Lypd6, M1ap, Mad2l2, Mael, Man2a2,
Map7, Mcm8, Mcm9, Mcph1, Mdc1, Mei1, Meiob, Mlh1, Mlh3, Morc1, Mov10l1, Msh5, Mybl1, Ncoa1, Ndc1, Nek1, Nhlh2, Nkd1, Nlrp9b, Npepps, Nphp1, Nppc, Nr0b1, Nr0b2, Oca2,
Otx1, Ovol1, Pafah1b1, Pank2, Patz1, Pcgf2, Pdk1, Pdpk1, Peg3, Pepd, Ggt1, Phf13, Pick1, Pitx2, Piwil4, Plat, Plekha1, Plk4, Pms2, Polg, Porcn, Pot1b, Ppm1d, Ppp1cc, Prdm9,
Prkcq, Psip1, R3hdm1, Rab18, Rad21l, Rad23b, Rad50, Ranbp9, Rapgef6, Rassf8, Rec8, Rln1, Rnf168, Rnf17, Rnf8, Rspo1, Rxfp2, Sbf1, Scml2, SGO2, Sgpl1, SIAH1, Slc12a2, Slc19a2, Slc25a31,
Slc4a2, Slitrk1, Smad1, Snai2, Sox2, Sp4, Spo11, Stc2, Stx2, Sun1, Syce1, Syce3, Tacr3, Taf4b, TAZ, Tbpl1, Tdrd1, Tdrd12, Tdrd5, Tdrd6, Tdrd7, Tdrd9, Tdrkh, Tert, Tex14,
Tex19.1, Tial1, Tmed10, Tmem119, Topaz1, Trim37, Trip13, Trp53, Tst, Tsx, Twist2, Txndc5, Ubb, Usp1, Vrk1, Wdr48, Wt1, Wwox, Ybx2, Ybx3, Zbtb16, Zfp148
